Organism: Candidozyma auris
Source: Gene Ontology annotations
Aspect: molecular function
Evidence codes: IEA electronic annotation

Genes annotated directly (1):
- CJI97_002824: enables, IEA

GO term: S-(hydroxymethyl)glutathione dehydrogenase [NAD(P)+] activity
Catalysis of the reaction: S-(hydroxymethyl)glutathione + NAD(P)+ = S-formylglutathione + NAD(P)H + H+.
Identifier: GO:0051903
Parent terms: is a oxidoreductase activity, acting on the CH-OH group of donors, NAD or NADP as acceptor
